HMDB Metabolites of Enzymes
Organism: Homo sapiens
Source: Harmonizome
Biomolecular interactions between metabolites and proteins, such as processing enzymes, curated from literature

Antrafenine: PTGS1, PTGS2
Chlorambucil: GSTP1
Bismuth Subsalicylate: PTGS1, PTGS2, XDH
  A bismuth salt of salicylic acid. (Chemical Entities of Biological Interest Ontology, CHEBI_261649)
Glutethimide: CYP11A1, CYP2D6, GABRA1
15,15'-Dihydroxy-beta-carotene: BCO1
  A carotenol obtained by formal dihydroxylation across the 15,15'-double bond of beta-carotene. (Chemical Entities of Biological Interest Ontology, CHEBI_67228)
1,4-beta-D-Glucan: GBA1, GBA3
  A beta-D-glucan in which the glucose units are connected by (1->4) linkages. (Chemical Entities of Biological Interest Ontology, CHEBI_18246)
LysoPE(0:0/20:2(11Z,14Z)): ENPP2
Methadyl Acetate: OPRM1
Sepiapterin: SPR, YWHAB, YWHAG, YWHAZ
  A pterin that has formula C9H11N5O3. (Chemical Entities of Biological Interest Ontology, CHEBI_16095)
Oxymorphone: CYP2D6, CYP3A4, OPRD1, OPRM1
Squalene: FDFT1, SEC14L3, SEC14L4, SPTLC1, SQLE
Methyclothiazide: CA1, CA2, CA4, SLC12A1
3-Hydroxymethylglutaric acid: HMGCL
Angiotensin I: REN
  A peptide that has formula C63H91N17O13. (Chemical Entities of Biological Interest Ontology, CHEBI_2718)
Quercetin: PIR, SIRT1
  A pentahydroxyflavone having the five hydroxy groups placed at the 3-, 3'-, 4'-, 5- and 7-positions. (Chemical Entities of Biological Interest Ontology, CHEBI_16243)
CDP-DG(18:0/18:1(11Z)): CDIPT, CDS1, CDS2, PGS1
Lomefloxacin: ABCC2, CYP1A2, SLC22A5, TOP2A
Edrophonium: ACHE, BCHE
Brompheniramine: HRH1
  Pheniramine in which the hydrogen at position 4 of the phenyl substituent is substituted by bromine. A histamine H1 receptor antagonist, brompheniramine is used (commonly as its maleate salt) for the symptomatic relief of allergic conditions, including rhinitis and conjunctivitis. (Chemical Entities of Biological Interest Ontology, CHEBI_3183)
Vecuronium: ABCB1, CHRNA2, SLC22A1
  A 5alpha-androstane compound having 3alpha-acetoxy-, 17beta-acetoxy-, 2beta-piperidino- and 16beta-N-methylpiperidinium substituents. (Chemical Entities of Biological Interest Ontology, CHEBI_9939)
Megestrol: ABCB1, PGR
  A 3-oxo Delta(4)-steroid that is pregna-4,6-diene-3,20-dione substituted by a hydroxy group at position 17. (Chemical Entities of Biological Interest Ontology, CHEBI_6722)
Quinidine barbiturate: GABRA1, GABRA2, GRIA2, KCNK1, SCN5A
Atomoxetine: CYP2C19, CYP2D6, CYP3A4, SLC6A2, SLC6A4
  A secondary amino compound having methyl and 3-(2-methylphenoxy)-3-phenylpropan-1-yl substituents. (Chemical Entities of Biological Interest Ontology, CHEBI_127342)
Moxifloxacin: TOP2A
  A quinolone that consits of 4-oxo-1,4-dihydroquinoline-3-carboxylic acid bearing a cyclopropyl substituent at position 1, a fluoro substitiuent at position 6, a (4aS,7aS)-octahydro-6H-pyrrolo[3,4-b]pyridin-6-yl group at position 7 and a methoxy substituent at position 8. A member of the fluoroquinolone class of antibacterial agents. (Chemical Entities of Biological Interest Ontology, CHEBI_63611)
CDP-DG(16:0/22:3(10Z,13Z,16Z)): CDIPT, CDS1, CDS2, PGS1
5b-Dihydrotestosterone: AKR1D1
6-Thioguanosine monophosphate: GMPS, HPRT1, TPMT
  An organic molecule that has formula C10H14N5O7PS. (Chemical Entities of Biological Interest Ontology, CHEBI_80613)
Flecainide: CYP2C9, CYP2D6, SCN4A, SCN5A
Cyproterone: AR, CYP19A1
Levonorgestrel: AR, CYP19A1, CYP3A4, ESR1, PGR, SRD5A1
  A 17beta-hydroxy steroid that has formula C21H28O2. (Chemical Entities of Biological Interest Ontology, CHEBI_6443)
